Disease: Choroidal Neovascularization, Experimental
Species: Rattus norvegicus
Database: Rat Genome Database disease ontology annotations
Description: Choroidal neovascularization that is induced in experimental animals by use of laser, hypoxia, or chemical injury.
Identifier: DOID:9006151
Parent terms: is a Choroidal Neovascularization; is a Animal Disease Models
Evidence codes: IDA direct assay; IEP expression pattern; IMP mutant phenotype; ISO sequence orthology

Genes annotated directly (3):
- Dll4 (delta like canonical Notch ligand 4): treatment, IEP PMID:21526177
- Serpine1 (serpin family E member 1): ISO PMID:11292663; ISO PMID:12766088 | severity, ISO PMID:12766088 | treatment, IDA PMID:26610445
- Smo (smoothened, frizzled class receptor): treatment, IMP PMID:21063852
